GO term: polyamine binding
Species: Danio rerio
Database: Gene Ontology annotations
Description: Binding to a polyamine, an organic compound containing two or more amino groups.
Identifier: GO:0019808
Parent terms: is a amine binding
Child terms with annotated genes: putrescine binding (1)
Aspect: molecular function
Evidence codes: IDA direct assay

Genes annotated directly (1):
- taar13c (trace amine associated receptor 13c): enables, IDA PMID:27323929
